# granulosa cell tumor

Organism: Drosophila melanogaster
Source: Alliance of Genome Resources disease annotations
Evidence codes: IEA electronic annotation

A sex cord-gonadal stromal tumor that has material basis in granulosa cells and arises from the sex cord stroma.

Associated genes (9):
- CycD (Cyclin D): marker via orthology, IEA based on CCND2 (Hsa)
- Sb (Stubble): marker via orthology, IEA based on ST14 (Hsa)
- arm (armadillo): implicated via orthology, IEA based on Ctnnb1 (Mmu)
- Pka-R2 (Protein kinase, cAMP-dependent, regulatory subunit type 2): marker via orthology, IEA based on PRKAR2B (Hsa)
- agt (O-6-alkylguanine-DNA alkyltransferase): implicated via orthology, IEA based on MGMT (Hsa)
- Np (Notopleural): marker via orthology, IEA based on ST14 (Hsa)
- slp1 (sloppy paired 1): implicated via orthology, IEA based on Foxl2 (Mmu)
- Lgr1 (Leucine-rich repeat-containing G protein-coupled receptor 1): marker via orthology, IEA based on FSHR (Hsa), LHCGR (Hsa)
- Pvr (PDGF- and VEGF-receptor related): marker via orthology, IEA based on KIT (Hsa)

Identifier: DOID:2999
Synonyms: cancer of granulosa cells; Granulosa Cell Cancer; Granulosa Cell Cancers; granulosa cell neoplasm; Granulosa Cells Cancer; Granulosa Cells Cancers
Parent terms: is a sex cord-gonadal stromal tumor; is a ovarian cancer
